Toll-Like Receptor Pathway 1
Mus musculus, PathWhiz, Enrichment Map gene sets

Identifier: PW064909
Note: members projected from human orthologs

Genes (33):
Irak1, Fos, Ppara, Ikbkb, Myd88, Jun, Nfkbia, Eif2ak2, Tlr3, Rela, Mapk8, Traf6, Tlr2, Map2k3, Tab2, Tlr7, Map3k1, Chuk, Ikbkg, Map2k4, Tirap, Mapk14, Tollip, Ecsit, Map3k7,
Elk1, Nfkb1, Tlr9, Tlr4, Cd14, Tab1, Map2k6, Ly96
